# TTF1 (transcription termination factor 1)

Organism: Homo sapiens
Source: ChEA3 tissue library, liver
Content: genes co-expressed with the factor in samples of this tissue

Co-expressed genes (300):
RAD18, PRIM1, METTL18, EZH2, FAAP24, HPDL, CTD-2110K23.1, BRCA1, CENPQ, AC159540.14, KATNA1, RP11-346I3.2, AC087350.1, ERI1, POLE3, ADORA2B, BLM, TPRKBP2, COPS3, EXO1, CTD-2349B8.1, MSS51, GMPS, LIN9, ARX,
LYAR, TGS1, RAD51AP1, MTFR2, CHEK1, KIF20B, FANCB, TDG, RFC4, ATP5MGL, SMC2, EPRS1, ISY1, METAP2, RP11-157L3.11, RP11-271C24.3, RP11-68I18.2, KIF18A, SAP18P3, BSND, LUZP6, WDHD1, PRPF40A, SMC4, ZKSCAN8P2,
AUNIP, SRP72, RPLP1P11, CDCA2, ISCA1P1, RP11-707O23.5, NEIL3, H2AZP5, PHB1P5, MIS18BP1, ORC1, EXOSC9, RPF2P1, CCDC174, NLRP9, DCLRE1B, FABP7P1, DTL, CENPF, FBXO5, DBF4, RP11-440D17.2, TAS2R4, RBL1, MRPL57P3,
RP11-381E24.1, RP5-892G5.2, NUP93, ERCC6L, RP11-96F8.1, PARPBP, HMMR, RP11-97O12.3, HASPIN, BRAP, ARHGAP11A, MCM10, HAUS6, FANCI, KIF23, GOT2P5, HK1, CDC25A, ZNF616, KIF11, PHF6, RP11-386G11.11, RP11-618M23.1, VRK1, GINS3,
PLK4, DDX21, CDC7, CCDC43, IQCB1, RP11-3B7.7, THOC2, NPM1, RP11-802O23.4, BRIX1, ZWILCH, POLQ, DEK, NOL8, RP11-442P12.2, DNAJC8P1, RBM27, CENPK, RP1-267D11.1, RP3-405J10.2, RFWD3, RACGAP1, STRBP, KRT126P, CIP2A,
SNW1, POLE2, TAF4B, RP11-564D11.3, KIF14, BORA, LRR1, SGO2, SUPT16H, RSBN1L, GAD1, POLR1F, POLA1, RP11-381E24.4, RP11-211A18.2, CLSPN, MSH2, RP11-810D13.1, RAD51, CDCA4P4, MCM7, PDCL, RP11-72M10.4, ILF2, RAN,
EIF3M, ESCO2, RRM1, CCP110, AC006539.6, MIS18A, RP1-152L7.8, CWC27, FAM234B, RP1-27O5.3, NDC80, TOP2A, KNSTRN, ANKRD18B, ANKRD27, FTH1P27, NCAPH, RP11-325E5.4, MAP7D3, TEX10, DHRS4L1, AIMP1P1, CENPI, CDC45, CHST11,
STIL, TTK, RP11-98D18.7, CA5BP1, TTF2, SNX18P7, SUV39H2, FIGNL1, FAM53B, CFAP77, RPS26P45, SHCBP1, MTF2, SLF1, FEN1, TRIM59, TICRR, NCAPD2, CCDC144CP, UBLCP1, LMNB1, DSTYK, ASPM, CENPE, SENP1,
HEATR1, CIBAR2, RFC3, HDAC2, PSMC3IP, CDK1, HLTF, MED28P1, ASIC4, NUP107, ZNF821, DEPDC1, RP11-184I16.3, DPY19L2P1, ARL4A, RRAGB, BAZ1B, NAA15, RP11-2H8.4, LARS1, TOPBP1, CCT8, TIMM9P2, CCNB2, LXN,
GINS2, PRR11, DHX9, JARID2, RP11-57C19.6, USP32P3, MCM4, SF3A3, AMMECR1, CCDC112, SKA3, TPX2, LYARP1, BRCA2, WDR76, MND1, CSTF2, CCNA2, PRLHR, THUMPD1, SMC3, TAF1B, RP11-384C12.1, NCAPG, SNRNP40,
POP1, NUCLEOLINP1, NUSAP1, ADCY7, U2SURP, RAD1, POLD3, RPS15AP16, RUMY2, ZNF8-ERVK3-1, GTF2E1, SMPD2, RIOK1, AGPAT5, NUP205, PPIH, KIF2C, RP11-241K18.2, GTF2H1, ZNF530, UTP14A, PPP1R12A, BUB1, SLBP, UBAC1,
NDC1, RP11-203L2.3, TARS1, MASTL, CEP295, AC002543.2, ANP32E, HAUS1, KNTC1, HJURP, MCM2, PISD, INTS13, HNRNPR, KIF4A, AC007312.3, RPL21P4, TFRC, BUB3, RPS3, SLC7A5P1, GART, TMA16P2, HROB, RP11-927P21.8
